Organism: Homo sapiens
Source: GeneSigDB
Tissue: Lymphoma
Study organism: Human
Platform: affy_U133A
Source paper: PMID 17638852, Table61

Genes (69):
AIM2, APOBEC3B, BAX, C1GALT1, CCND2, CCR4, CCR7, CD1A, CD1C, CD207, CEP43, CMA1, COL21A1, CTNNBIP1, CTSG, DUSP5, FCER1A, FCGBP, FRZB, FYB1, GBP1, GSTT1, HLA-DQB2, HLA-DRB4, HLF,
HSPD1, IFNAR2, IGKC, IL10, IL11RA, IL21R, IL2RB, ISG20, ITGB7, KIT, KRT15, KRT18, LAG3, LAMC3, LCP2, LILRA3, LTBP4, MATN2, MATN4, MMP27, MX2, NFATC2IP, NFIB, NUP98, OAS1,
OAS2, PADI2, PIM2, PLAAT4, PRKCQ, PTPRCAP, RIGI, S100A1, S100B, SCEL, SH2D1A, TCF7L1, TNFSF14, TNIK, TNIP3, VAV1, WIF1, ZAP70, ZC3HAV1

Signature: Lymphoma_Shin07_76genes
Table 6. Genes differentiating clinical stage Selected genes with up-regulated expression in the specified stages are shown  with fold change greater than or equal to 1.5  P value less than or equal to .05  and FDR less than or equal to .05.
